Organism: Homo sapiens
Source: Harmonizome dataset GeneRIF Biological Term Annotations
Set type: biological term
Association: gene-biological term associations from literature-supported statements describing functions of genes
Measurement: association by literature curation

Genes (27):
SCGB1A1 IL1A HLA-DQB1 TNF CXCL8 IFNG FASLG HLA-DRB1 IL10 MUC16 IFNGR1 IL1RN IL18 GSTP1 IL1B TGFB1 SFTPD IL4 NFKB1 CXCR2 ACE FAS HMOX1 IL12B ENO2
EGR1 NOS2

Gene set: silicosis
A pneumoconiosis that is an inflammation and scarring of the uper lobes of the lungs causing nodular lesions resulting from inhalation of silica, quartz or slate particles. (Human Disease Ontology, DOID_10325)
